regulation of signal transduction (GO:0009966)
Drosophila melanogaster, FlyEnrichr library GO Biological Process 2018

Set type: genes annotated to a Gene Ontology biological process

Genes (101):
ex, Apc2, Ns3, Fkbp14, dx, shf, hpo, PGRP-SA, Nrk, Ror, Spec2, neur, tctn, Vps39, CycG, Eph, pan, sev, Hrs, htl, InR, scrib, mib1, Rbcn-3A, Alk,
Cad96Ca, lsn, ey, btl, Vps25, Rab7, Cln3, spz5, p120ctn, RSG7, CG10702, VhaAC39-1, drl, NT1, Nedd8, Rala, loco, Vps20, CG11170, Ndfip, Ddr, Vps26, SKIP, aph-1, CG4972,
Rbcn-3B, Mer, Kul, CG34377, l(2)gd1, Vps36, car, Drl-2, Ero1L, shrb, mahe, spz4, ihog, boi, SPE, spz6, lqf, Bx, fng, dnt, TBPH, por, Mettl3, Gprk2, ttv,
CG17625, Pvr, numb, Vps2, modSP, Tie, tor, Vha68-1, Psn, Egfr, spz3, O-fut1, l(2)gl, CG3277, Sara, Chi, spz, Vps28, Ret, Su(var)3-3, psh, stops, kuz, dlp, sty,
dlg1
